Organism: Homo sapiens
Source: Rat Genome Database disease ontology annotations
Evidence codes: IAGP association of genotype and phenotype

Genes annotated directly (1):
- IFT74 (intraflagellar transport 74): IAGP from OMIM; IAGP from ClinVar PMID:25741868; IAGP from ClinVar PMID:28492532

Disease: spermatogenic failure 58
A spermatogenic failure characterized by multiple morphologic abnormalities of the flagella and immotile or severely reduced progressive motility of sperm that has material basis in homozygous or compound heterozygous mutation in the IFT74 gene on chromosome 9p21.2.
Identifier: DOID:0112352
Synonyms: MMAF; MULTIPLE MORPHOLOGICAL ANOMALIES OF SPERM FLAGELLA; SPGF58
Parent terms: is a autosomal recessive disease; is a spermatogenic failure
